Organism: Rattus norvegicus
Source: Rat Genome Database disease ontology annotations
Evidence codes: ISO sequence orthology; ISS sequence or structural similarity

Genes annotated directly (2):
- Acadl: ISS from MouseDO
- Acadvl: ISO from OMIM; ISO from ClinVar PMID:1; ISO from CTD PMID:20060901; 1 more

Disease: very long chain acyl-CoA dehydrogenase deficiency
A lipid metabolism disorder that is characterized by deficiency of the enzyme very long chain acyl-CoA dehydrogenase that results in the inability to convert very long chain fatty acids.
Identifier: DOID:0080155
Synonyms: ACADVL; ACADVLD; ACADVL-RELATED DISORDER; deficiency of very long-chain Acyl-CoA dehydrogenase; very long-chain Acyl Coenzyme A dehydrogenase deficiency; VLCAD-C
Parent terms: is a muscular disease; is a lipid metabolism disorder; is a mitochondrial metabolism disease
